# Plasmablast CL0000980

Organism: Homo sapiens
Source: Enrichr library Azimuth Cell Types 2021
Set type: marker genes of a cell type
Resource: https://azimuth.hubmapconsortium.org/

Genes (18):
- RRM2 (ribonucleotide reductase regulatory subunit M2)
- MZB1 (marginal zone B and B1 cell specific protein)
- DERL3 (derlin 3)
- IGHA2 (immunoglobulin heavy constant alpha 2 (A2m marker))
- POU2AF1 (POU class 2 homeobox associating factor 1)
- TYMS (thymidylate synthetase)
- NT5DC2 (5'-nucleotidase domain containing 2)
- ASPM (assembly factor for spindle microtubules)
- PLAAT2 (phospholipase A and acyltransferase 2)
- TXNDC5 (thioredoxin domain containing 5)
- BIRC5 (baculoviral IAP repeat containing 5)
- KNL1 (kinetochore scaffold 1)
- TPX2 (TPX2 microtubule nucleation factor)
- TNFRSF17 (TNF receptor superfamily member 17)
- CPNE5 (copine 5)
- TNFRSF13B (TNF receptor superfamily member 13B)
- SHCBP1 (SHC binding and spindle associated 1)
- TK1 (thymidine kinase 1)
